Organism: Schizosaccharomyces pombe
Source: PomBase single-locus phenotype annotations

Genes whose perturbation gives this phenotype (7):
- phb1 (prohibitin Phb1): phb1+ (wild_type, Overexpression, cell growth assay) PMID:30181366; phb1delta (deletion, cell growth assay) PMID:30181366
- phb2 (prohibitin Phb2): phb2delta (deletion, cell growth assay) PMID:30181366; phb2+ (wild_type, Overexpression, cell growth assay) PMID:30181366
- rga2 (putative Rho-type GTPase-activating protein Rga2): rga2delta (deletion, cell growth assay) PMID:18793338
- rgf1 (RhoGEF family guanine nucleotide exchange factor Rgf1): rgf1-9A (amino_acid_mutation, Not assayed or wild type, cell growth assay) PMID:24478458; rgf1-6A (amino_acid_mutation, Not assayed or wild type, cell growth assay) PMID:24478458; rgf1-3A (amino_acid_mutation, Not assayed or wild type, cell growth assay) PMID:24478458
- rgf2 (RhoGEF for Rho1 Rgf2): rgf2delta (deletion, cell growth assay) PMID:19037094
- spk1 (MAP kinase Spk1): spk1delta (deletion, cell growth assay) PMID:19037094
- wis1 (mitogen-activated protein kinase kinase Wis1): wis1delta (deletion, cell growth assay) PMID:19037094

Phenotype: normal growth on caspofungin
A phenotype in which vegetative cell population growth is normal (i.e. indistinguishable from wild type) in a medium containing caspofungin.
Identifier: FYPO:0001883
Synonyms: normal cell population growth in presence of caspofungin; normal cell population growth on caspofungin; normal vegetative cell population growth on caspofungin
Parent terms: is a normal vegetative cell population growth
